Organism: Homo sapiens
Source: Enrichr library Cancer Cell Line Encyclopedia
Set type: genes highly expressed in a cancer cell line relative to other lines
Resource: https://portals.broadinstitute.org/ccle/home

Genes (100):
C1QL1, ZNF579, TSHZ2, NECAB2, KCNA7, CFAP221, BFSP1, NR0B1, SLC22A3, TDRD9, LMO1, MSC, LOC100507443, ARHGAP44, GAL3ST1, SNCG, FLYWCH1, GLIS1, LOC100506498, PCED1B, TMEM37, KIF3C, LPIN3, LOC285943, MTSS2,
CLCN7, PCSK5, HAPSTR1, SPACA6, ZFP42, NPR2, LOC100292680, ARHGAP1, ACSM5, LYNX1, HRCT1, SLC66A1LP, LRRN4, CLDND2, LOC100506247, TNIP3, ABCC2, LOC100507410, XK, HPD, DCST1, TRPC4, ITIH5, MSR1, MAP7D2,
CSF1, ADHFE1, WDR91, SMPX, CCL26, LOC100506421, SBSPON, SLCO2B1, PHKG1, C19orf81, WDR93, CEACAM3, LOC100507540, SPART-AS1, NR1H4, SLC47A2, MOS, CTAGE11P, HGD, MOSPD1, CCDC7, CEACAM19, GPRIN2, SRC, ADORA1,
NINJ1, HOXA11, SSC5D, CP, GALNT9, CACNA1H, TMEM92, APOL1, SORCS2, RHEX, PTCHD4, LOC100506553, CNTN6, SLC4A4, DMRTA1, SPAG17, SPECC1, PREX2, SLC67A1-AS, ATP9B, CD70, STGC3, OBP2A, SRRM3, IFITM10

Gene set: A498 KIDNEY
